Organism: Homo sapiens
Source: Gene Ontology annotations
Aspect: molecular function
Evidence codes: EXP inferred from experiment; IBA biological aspect of ancestor; IEA electronic annotation

Genes annotated directly (2):
- PRODH (proline dehydrogenase 1): enables, EXP PMID:15662599
- PRODH2 (proline dehydrogenase 2): enables, IBA; IEA

Further genes annotated to more specific terms (3):
A0AAG2SXN7, AIFM2, ETFDH

GO term: oxidoreductase activity, acting on the CH-NH group of donors, quinone or similar compound as acceptor
Catalysis of an oxidation-reduction (redox) reaction in which a CH-NH group acts as a hydrogen or electron donor and reduces quinone or similar compound.
Identifier: GO:0016649
Parent terms: is a oxidoreductase activity, acting on the CH-NH group of donors
Child terms with annotated genes: electron-transferring-flavoprotein dehydrogenase activity (2); proline dehydrogenase activity (3)
